Organism: Sus scrofa
Source: Gene Ontology annotations
Aspect: biological process
Evidence codes: IEA electronic annotation

Genes annotated directly (1):
- PGAP3 (post-GPI attachment to proteins phospholipase 3): involved in, IEA

GO term: GPI anchor remodelling
Any process leading to the modification of the GPI-anchor after its transfer and attachment to a protein.
Identifier: GO:0120574
Parent terms: is a protein maturation; part of GPI anchored protein biosynthesis
